Organism: Mus musculus
Source: miEAA, GO Annotations indirect mature

microRNAs (12):
- mmu-miR-1194
- mmu-miR-1195
- mmu-miR-1928
- mmu-miR-201-5p
- mmu-miR-221-3p
- mmu-miR-222-3p
- mmu-miR-298-5p
- mmu-miR-3089-5p
- mmu-miR-376c-3p
- mmu-miR-665-3p
- mmu-miR-709
- mmu-miR-804

microRNA set: positive regulation of cardiac endothelial to mesenchymal transition (GO:0062000)
